chenodeoxycholic acid binding
Homo sapiens, Gene Ontology annotations

Binding to chenodeoxycholic acid.

Identifier: GO:1902122
Synonyms: CDCA binding
Parent terms: is a steroid binding; is a bile acid binding
Aspect: molecular function
Evidence codes: IDA direct assay

Genes annotated directly (1):
- NR1H4 (nuclear receptor subfamily 1 group H member 4): enables, IDA PMID:10334992
